Organism: Aspergillus nidulans FGSC A4
Source: Gene Ontology annotations
Aspect: cellular component
Evidence codes: IEA electronic annotation

Genes annotated directly (1):
- ANIA_04993 (peptide alpha-N-acetyltransferase MAK3): part of, IEA

Further genes annotated to more specific terms (41):
- ANIA_01004 (EAF7 family protein)
- ANIA_00154 (putative TFIID and and SAGA complex TAF10 subunit)
- acnA
- ANIA_02745 (peptide alpha-N-acetyltransferase complex B subunit NAT3)
- ANIA_10953 (TADA1 family protein)
- ANIA_00440
- ANIA_04670 (protein acdX)
- ANIA_00292 (putative transcription initiation factor TFIID subunit)
- ANIA_01645 (uncharacterized protein)
- eaf1 (MYB and HSA domain protein)
- ANIA_01328 (peptide alpha-N-acetyltransferase complex A subunit ARD1)
- esa1
- gcnE
- epl1
- ANIA_00719 (transcriptional regulator SPT3)
- pbsA
- ANIA_06090 (N-alpha-acetyltransferase 35, NatC auxiliary subunit)
- ANIA_03828 (uncharacterized protein)
- eaf3
- ANIA_10181 (uncharacterized protein)
- ANIA_04894
- ANIA_00668 (SAGA-associated factor 29 family protein)
- ANIA_05640 (protein nmy1)
- ANIA_04453 (MDM20/NAA25 family protein)
- ANIA_03628 (peptide alpha-N-acetyltransferase complex A subunit NAT1)
- ANIA_03792 (LSM domain-containing protein)
- ANIA_00794 (chromatin modification protein)
- swc4
- ANIA_09126 (putative PHD finger domain protein)
- ANIA_02769 (putative transcription initiation factor TFIID subunit 12)
- asf1 (protein asf1)
- ANIA_06217 (F-box/WD repeat-containing protein)
- ANIA_02935 (chromatin modification-related protein EAF6/MEAF6)
- yaf9 (YEATS domain-containing protein YAF9)
- ANIA_06284 (uncharacterized protein)
- ANIA_06675 (putative PHD finger domain protein)
- ANIA_08232 (TATA-binding protein-associated factor TAF6)
- ANIA_03926 (WD40 repeat domain-containing protein)
- arp4
- ANIA_03071
- adaB (chromatin-binding transcription regulator ADA2)

GO term: protein acetyltransferase complex
A complex that catalyzes the transfer of an acetyl group to a protein acceptor molecule.
Identifier: GO:0031248
Parent terms: is a intracellular protein-containing complex; is a acetyltransferase complex
Child terms with annotated genes: histone acetyltransferase complex (33); N-terminal protein acetyltransferase complex (9)
